N-box binding
Macaca mulatta, Gene Ontology annotations

Binding to an N-box, a DNA motif with the consensus sequence CACNAG that is found in the promoters of genes expressed preferentially at synapses.

Identifier: GO:0071820
Synonyms: N box binding; N-box promoter binding
Parent terms: is a RNA polymerase II cis-regulatory region sequence-specific DNA binding
Aspect: molecular function
Evidence codes: IBA biological aspect of ancestor; IEA electronic annotation

Genes annotated directly (1):
- HES1 (hes family bHLH transcription factor 1): enables, IBA; IEA
